Organism: Homo sapiens
Source: Harmonizome dataset GeneRIF Biological Term Annotations
Set type: biological term
Association: gene-biological term associations from literature-supported statements describing functions of genes
Measurement: association by literature curation

Genes (1250):
AATF, ABCA1, ABCA13, ABCA4, ABCB1, ABCC1, ABCC4, ABCF1, ABI1, ACAN, ACE, ACHE, ACTN4, ACVR1, ADA, ADAM10, ADAM15, ADAM17, ADAMTS13, ADAMTS9, ADAMTSL4, ADAR, ADCYAP1, ADGRE2, ADH1B,
ADH1C, ADIPOQ, ADORA2A, ADRA2A, AGER, AGO2, AGTR1, AHI1, AICDA, AIRE, AKR1B10, AKT1, AKT2, ALB, ALDH2, ALK, AMELX, AMELY, AMH, AMY1A, ANGPT2, ANKRD1, ANKRD2, ANP32CP, ANTXR1,
ANTXR2, ANXA2, ANXA5, AP2S1, APC, APLN, APOA1, APOA2, APOB, APOBEC3F, APOBEC3G, APOC1, APOC3, APOE, APOH, APOL1, APP, AQP4, AR, AREG, ARG1, ARHGEF3, ARHGEF6, ARID1B, ARID3A,
ARL3, ARMS2, ARX, ASIP, ASXL1, ATAD3A, ATM, ATN1, ATP13A2, ATP1B2, ATR, ATXN1, ATXN10, ATXN3, AURKA, AURKB, AVP, AVPR2, B3GALNT1, BCHE, BCL2, BCL2L1, BCL6, BDNF, BEST1,
BGLAP, BIN1, BIRC3, BIRC5, BLK, BMAL1, BMI1, BMP1, BMP15, BMP2, BNIP3L, BPY2, BRAF, BRCA1, BRCA2, BSN, C1QBP, C4A, C4B, C4BPA, C4BPB, C5AR1, C9orf72, CA2, CACNA1A,
CADM2, CALB2, CALCA, CALCRL, CAMP, CAPN10, CAPNS1, CARD14, CARTPT, CASP10, CASP3, CASP7, CASP8, CASP8AP2, CAST, CASZ1, CAT, CAV1, CBS, CBX1, CCL2, CCL23, CCL3, CCL3L1, CCL4,
CCL4L2, CCN2, CCNA2, CCND1, CCNE1, CCR2, CCR3, CCR5, CCR6, CCR7, CD163, CD177, CD1A, CD1D, CD200, CD200R1, CD209, CD226, CD24, CD244, CD27, CD274, CD276, CD28, CD34,
CD38, CD4, CD40, CD44, CD48, CD53, CD68, CD81, CD83, CDC25A, CDC25B, CDCA2, CDH1, CDH13, CDK11B, CDKL5, CDKN1A, CDKN2A, CDKN2B-AS1, CDX2, CEACAM5, CEL, CEP57, CEP70, CETP,
CFH, CFHR1, CFL1, CFTR, CGB3, CGGBP1, CHAD, CHD1L, CHD5, CHD7, CHEK1, CHEK2, CHGA, CHIT1, CHRFAM7A, CHRM1, CHRNA7, CHST9, CIB1, CIC, CKAP4, CLC, CLCN1, CLDN2, CLEC4M,
CLTC, CLU, CNP, CNR1, CNTN4, CNTNAP2, COIL, COL4A3, COL4A4, COL5A1, COL7A1, COMT, COPA, CR1, CREB1, CREM, CRH, CRIPTO, CRP, CRTC1, CSE1L, CSF1R, CSF2, CSF2RA, CSNK2A1,
CST3, CTCF, CTH, CTLA4, CTNNA3, CTNNB1, CTSD, CTSS, CUBN, CX3CL1, CX3CR1, CXCL10, CXCL12, CXCL8, CXCL9, CXCR4, CYBA, CYBB, CYP11A1, CYP17A1, CYP19A1, CYP1A1, CYP1A2, CYP1B1, CYP21A2,
CYP24A1, CYP26A1, CYP2A6, CYP2C19, CYP2C8, CYP2C9, CYP2D6, CYP3A5, CYSLTR1, DAPK1, DAZ1, DAZ2, DBH, DCDC1, DCX, DDC, DDN, DDR1, DEFA1, DEFA1A3, DEFA3, DEFB1, DEFB103A, DEFB103B, DEFB104A,
DEFB104B, DEFB107A, DEFB108C, DEFB4A, DHX34, DIDO1, DISC1, DKK1, DLX4, DMD, DMPK, DNAAF4, DNAAF5, DNASE1, DNM2, DNMT1, DPP4, DPYD, DRD1, DRD2, DRD4, DSG1, DSG2, DST, DSTN,
DUSP2, DUX4L1, DYSF, EBAG9, EBF3, EDAR, EDN1, EDNRA, EDNRB, EGF, EGFR, EGR1, EIF2B1, EIF2B2, EIF2B3, EIF2B4, EIF2B5, EIF3F, EIF3H, ELF3, ELK1, EMD, ENAH, ENG, ENPP1,
EPHA2, EPHA3, EPO, EPOR, ERAP1, ERBB2, ERCC1, EREG, ERG, ESR1, ESR2, ESRP1, ETFB, ETS1, ETV3, ETV6, EVC, EWSR1, EYS, EZH2, EZR, F13A1, F2, F2R, F5,
F8, F9, FABP4, FADS1, FALEC, FAM167A, FANCD2, FANCL, FAS, FASLG, FBXO31, FBXW7, FCER2, FCGR2A, FCGR2B, FCGR2C, FCGR3A, FCGR3B, FCGRT, FGA, FGB, FGF2, FGF23, FGFR1, FGFR2,
FGFR3, FGG, FH, FIGN, FKBP5, FLG, FLNA, FLNC, FLT1, FLT3, FLT3LG, FLT4, FMR1, FNDC5, FNTB, FOLR2, FOXC1, FOXM1, FOXO1, FOXO3, FOXP1, FOXP3, FRA1H, FREM1, FSCN2,
FTO, FUS, FUT2, FUT3, FXN, FYN, G6PC3, GABRA2, GABRA4, GABRB3, GABRD, GAD1, GAD2, GALE, GALT, GAS6, GATA4, GBA1, GBX2, GCH1, GDF9, GDNF, GFAP, GFER, GFI1B,
GFRA1, GHRL, GHSR, GJA1, GJA5, GJB2, GJC2, GLB1, GNA11, GNAI2, GNAQ, GNAS, GNB3, GNE, GOLPH3, GP1BA, GP6, GPAA1, GPC3, GPHN, GPLD1, GPR143, GPR55, GRB2, GREM1,
GREM2, GRIA3, GRID2, GRK1, GRK6, GRM1, GRM7, GRN, GSK3B, GSTA5, GSTM1, GSTM4, GSTT1, GSTT2, GTF2H2, GUCY2D, GZMB, H19, H2AX, HAMP, HAUS6, HAVCR2, HBA1, HBA2, HBB,
HBG1, HCRT, HDAC11, HEXA, HGF, HHIP, HIF1A, HIP1R, HLA-A, HLA-B, HLA-DPB1, HLA-DQA1, HLA-DQB1, HLA-DRB1, HLA-DRB5, HLA-E, HLA-G, HMGA2, HMGB1, HMGB2, HMOX1, HMOX2, HOXB4, HPRT1, HPSE,
HRAS, HRH4, HSD17B1, HSD17B2, HSP90AA1, HSPA1A, HSPA7, HSPB1, HSPD1, HTR2A, HTR3C, HTR3E, HTT, ICAM1, IDE, IDH1, IDO1, IFIT1, IFNA1, IFNA2, IFNAR1, IFNAR2, IFNB1, IFNG, IFNL3,
IFNW1, IGF1, IGF1R, IGF2BP1, IKBKB, IKZF2, IL10, IL11, IL12B, IL13, IL13RA2, IL15, IL17A, IL17B, IL17F, IL18, IL19, IL1A, IL1B, IL1RN, IL2, IL21, IL22, IL23R, IL2RA,
IL31, IL4, IL5, IL5RA, IL6, IL6R, IL7, IL7R, IMMP2L, ING2, INHBB, INS, INSL3, INSR, IRF5, IRF7, IRGM, ITGAE, ITGB1, ITGB1BP2, ITGB2, ITGB3, JADE1, JAK2, JAK3,
KAT7, KATNB1, KCNA1, KCND2, KCNH2, KCNIP4, KCNJ2, KCNJ5, KCNK2, KCNN3, KCNQ1OT1, KCTD13, KCTD8, KDR, KEL, KIR2DS2, KIR2DS4, KIR2DS5, KIR3DS1, KISS1, KIT, KLF10, KLF6, KLK2, KLK3,
KLK5, KLK6, KLRC1, KLRK1, KPNB1, KRAS, KRT18, KRT20, KRT5, KRT7, KRT9, KTN1, LACRT, LAMA2, LAMP3, LAT, LAX1, LBR, LDHA, LDLR, LEF1, LEO1, LEP, LEPR, LGALS1,
LGR5, LHB, LIF, LILRA6, LMAN1, LMNA, LMNB1, LMNB2, LMTK2, LOC647859, LOXL1, LPA, LPL, LRIG1, LRRK2, LSM8, LTF, LY6K, LYVE1, LYZ, MALT1, MAML1, MAML2, MAOA, MAOB,
MAP1LC3A, MAP1LC3B, MAP2, MAP2K4, MAP3K5, MAPK1, MAPK14, MAPK3, MAPK7, MAPK8, MAPKAP1, MAPKAPK2, MAPT, MBD5, MBL2, MBNL1, MBP, MC1R, MC3R, MCL1, MCM8, MCPH1, MDM2, MDM4, MECP2,
MED1, MED13L, MEF2A, MEF2C, MEFV, MELTF, MEN1, MEP1A, MEP1B, MET, METAP1, MFN2, MGMT, MIA3, MICA, MIR122, MIR137, MIR138-1, MIR138-2, MIR140, MIR151A, MIR155, MIR15A, MIR16-1, MIR17,
MIR181C, MIR203A, MIR21, MIR214, MIR221, MIR24-2, MIR302A, MIR30D, MIR372, MIR382, MIR9-2, MIRLET7G, MITF, MKI67, MKS1, MLH1, MMP1, MMP10, MMP12, MMP2, MMP3, MMP8, MMP9, MOBP, MOG,
MPO, MPZ, MRC1, MRTFA, MS4A1, MS4A2, MSH6, MSLN, MSMB, MSR1, MST1, MST1R, MSTN, MT-CO3, MT-ND5, MTA1, MTHFR, MTM1, MTOR, MTR, MUC1, MUC7, MUSK, MUTYH, MVK,
MVP, MX1, MXD3, MYB, MYC, MYCN, MYH9, MYL12B, MYOZ1, NAIP, NAMPT, NANOG, NAV3, NBAS, NCAM1, NCF1, NCR3, NDRG2, NDUFA13, NDUFS4, NDUFS6, NEAT1, NEDD4, NEK1, NEK2,
NES, NEWENTRY, NF1, NFE2L2, NFIB, NFKB1, NGF, NHEJ1, NHS, NIPBL, NKX2-5, NKX3-1, NLGN4X, NLRP3, NOD2, NODAL, NOG, NOS1, NOS2, NOS3, NOTCH1, NOX1, NPAT, NPC1, NPM1,
NPPB, NPY, NR0B1, NR0B2, NR2E1, NR3C1, NR5A1, NR5A2, NRAS, NRG1, NRP1, NRXN1, NSUN2, NT5E, NTN1, NTRK1, NUCKS1, NUCLEOLIN, NUMA1, OCA2, OCLN, OGG1, OPRM1, OXTR, P2RX5,
P2RX7, PAFAH1B1, PAH, PAK1, PAK4, PALB2, PARP1, PAX1, PAX2, PAX3, PAX6, PAX9, PBX1, PCA3, PCDH19, PCDHA1, PCLAF, PCNA, PCSK9, PDCD1, PDCD5, PDE8B, PDGFRA, PDGFRB, PDIA2,
PDZD2, PEPD, PER3, PGD, PGR, PHB1, PHF8, PI3, PI4KA, PICALM, PIGF, PIK3C2A, PIK3CA, PIK3CB, PIK3CG, PIK3R1, PITX1, PKIB, PKLR, PKP1, PKP2, PLAG1, PLAUR, PLCB1, PLCB2,
PLEK, PLK4, PLP1, PLTP, PLXNA2, PMCH, PMEL, PML, PMP22, PODXL, POLG, PON1, PORCN, POT1, POU5F1, PPARG, PPP1R9B, PPP2CA, PPP2R2A, PRF1, PRKAA1, PRKAA2, PRKAB1, PRKACA, PRKAR1A,
PRKN, PRLR, PRM1, PRM2, PRNP, PRODH, PROK1, PROKR1, PROM1, PROP1, PRRT2, PRSS3, PRTN3, PSCA, PSEN1, PSIP1, PSMA3, PTBP3, PTCHD3, PTEN, PTGER3, PTGER4, PTGS1, PTGS2, PTH,
PTK2, PTPN11, PTPN6, PTPRC, PTPRN, PTS, PTX3, PVALB, PVT1, PXN, RAB2A, RAB6A, RAD50, RAD51, RAD51C, RALA, RALBP1, RAN, RARA, RARB, RARRES2, RASSF1, RB1, RBM10, RBM39,
RBP4, RBPJ, RCAN1, RECQL4, REN, RET, RETN, RETREG1, RGS16, RGS2, RGSL1, RHO, RHOA, RHOD, RIC3, RIPOR2, RLN2, RNF123, ROCK2, ROS1, RPLP0, RPLP1, RPLP2, RPS14, RPSA,
RUNX2, RUNX3, RXRB, RYR1, RYR2, S100A1, S100A4, S100A8, S100A9, S100B, SAMD4A, SASS6, SCARB1, SCN1A, SCN5A, SCNN1D, SDHD, SEC62, SELENON, SELP, SELPLG, SEMA3A, SEMA4D, SEMA5B, SEPTIN9,
SERF1A, SERPINB7, SERPINE1, SERPING1, SET, SETMAR, SFMBT1, SFTPD, SGCE, SH2D2A, SHANK2, SHANK3, SHC2, SHOX, SIAH2, SIGMAR1, SIRT1, SIRT2, SIX6, SKIL, SKP2, SLC11A1, SLC12A1, SLC17A7, SLC19A1,
SLC1A1, SLC1A3, SLC23A2, SLC26A4, SLC2A1, SLC38A1, SLC3A1, SLC4A1, SLC4A11, SLC6A18, SLC6A3, SLC6A4, SLC7A9, SMAD2, SMAD3, SMAD4, SMAD5, SMARCA4, SMARCB1, SMC1A, SMN1, SMN2, SMYD3, SNAI1, SNCA,
SNRNP70, SNRPN, SOCS6, SOD1, SOD2, SOS1, SOST, SOX10, SOX2, SOX9, SP1, SPANXB1, SPARC, SPAST, SPG11, SPI1, SPINK5, SPTAN1, SRC, SRD5A2, SRF, SRPK1, SRY, SS18, SSB,
SSTR2, ST13, STAR, STAT1, STAT3, STAT4, STAT6, STIL, STK11, STK3, STMN1, STRN3, STS, SUMO3, SURF4, SYK, SYNE1, TAP1, TAP2, TAPBP, TARDBP, TAX1BP3, TBCEL, TBX21, TCF7L2,
TCL1A, TCN1, TERC, TERF2, TERF2IP, TERT, TEX28, TF, TFAM, TFF2, TFF3, TFPI2, TGFA, TGFB1, TGFBR1, TGFBR2, TGM2, TH, THBS1, THY1, TIMD4, TIMP3, TLE1, TLR1, TLR2,
TLR3, TLR4, TLR5, TLR6, TLR7, TLR9, TLX3, TMC6, TMEM67, TMLHE, TMPRSS2, TNF, TNFRSF11A, TNFRSF11B, TNFRSF1A, TNFRSF1B, TNFRSF4, TNFRSF6B, TNFSF10, TNFSF11, TNFSF13B, TNFSF14, TNNI3, TNNT2, TOP1,
TOP2A, TP53, TP53BP1, TP73, TPM1, TPM2, TPM3, TPMT, TPSAB1, TPSB2, TPT1, TRAF3, TRB, TRG, TRIM28, TRIP6, TRPM8, TRPV1, TRPV4, TSHR, TSPY1, TTLL12, TTR, TYMP, TYMS,
TYR, TYRP1, UBE2C, UBE3A, UBTF, UCP2, UGT1A, UGT1A4, UGT8, URI1, USF1, USF2, USO1, USP21, USP7, VAMP7, VCAM1, VDR, VEGFA, VEGFC, VEGFD, VHL, VLDLR, VPS13A, VPS13B,
VPS35, VSNL1, VSX1, VTCN1, VWF, WAPL, WSB1, WT1, WWC1, WWOX, XIAP, XPC, XRCC1, YAP1, YBX1, YWHAQ, YWHAZ, ZBED1, ZBTB16, ZMYND11, ZNF214, ZNF469, ZNF639, ZNF804A, ZP2

Set: number
